Disease: complement deficiency
Species: Rattus norvegicus
Database: Alliance of Genome Resources disease annotations
Description: A primary immunodeficiency disease that is the result in a mutation of a gene encoding one of the thirty complement system proteins, produced predominantly in liver, which function to defend against infection and produce inflammation.
Identifier: DOID:626
Synonyms: complement deficiency disease; hereditary complement deficiency disease; inherited complement deficiency disease; inherited complement deficiency diseases
Parent terms: is a primary immunodeficiency disease
Child terms with annotated genes: complement factor I deficiency (1); C1 inhibitor deficiency (1); complement component 2 deficiency (2); complement component 4A deficiency (1); complement component 4B deficiency (1); complement component 6 deficiency (1); complement component 7 deficiency (1); type I complement component 8 deficiency (1); type II complement component 8 deficiency (1); complement component 9 deficiency (1); atypical hemolytic-uremic syndrome (10); X-linked properdin deficiency (1); complement component 5 deficiency (1); complement component 3 deficiency (1)
Evidence codes: IEA electronic annotation

Associated genes (4):
- C1s (complement C1s): implicated via orthology, IEA based on C1S (Hsa)
- Cfb (complement factor B): implicated via orthology, IEA based on CFB (Hsa)
- Cfd (complement factor D): implicated via orthology, IEA based on CFD (Hsa)
- Serping1 (serpin family G member 1): implicated via orthology, IEA based on SERPING1 (Hsa)

Further genes annotated to more specific terms (19):
- Adamts13 (ADAM metallopeptidase with thrombospondin type 1 motif, 13)
- C2 (complement C2)
- C3 (complement C3)
- C4a (complement C4A (Rodgers blood group))
- C4b (complement C4B)
- C5 (complement C5)
- C6 (complement C6)
- C7 (complement C7)
- C8a (complement C8 alpha chain)
- C8b (complement C8 beta chain)
- C9 (complement C9)
- Cd46 (CD46 molecule)
- Cd46l1 (CD46 molecule like 1)
- Cfh (complement factor H)
- Cfhr1 (complement factor H-related 1)
- Cfhr2l1 (complement factor H-related 2-like 1)
- Cfi (complement factor I)
- Cfp (complement factor properdin)
- Thbd (thrombomodulin)
